# dichloroacetic acid

Organism: Homo sapiens
Source: DrugCentral

Targets (4):
- PDK1 (pyruvate dehydrogenase kinase 1): inhibitor; pKi 3; kinase
- PDK2 (pyruvate dehydrogenase kinase 2): inhibitor; pKi 3.699; kinase
- PDK3 (pyruvate dehydrogenase kinase 3): inhibitor; pKi 2.097; kinase
- PDK4 (pyruvate dehydrogenase kinase 4): inhibitor; pKi 3.301; kinase
